Organism: Homo sapiens
Source: Harmonizome dataset DisGeNET Gene-Disease Associations
Set type: disease
Association: gene-disease associations curated from genetic association studies
Measurement: genetic association by data aggregation from genome-wide association and other genetic association studies

Genes (7):
- GLI3 (GLI family zinc finger 3)
- KCNT1 (potassium sodium-activated channel subfamily T member 1)
- MTHFS (methenyltetrahydrofolate synthetase)
- NGLY1 (N-glycanase 1)
- PACS1 (phosphofurin acidic cluster sorting protein 1)
- PHGDH (phosphoglycerate dehydrogenase)
- ST20-MTHFS (ST20-MTHFS readthrough)

Gene list: Gelastic Epilepsy
Link: https://www.disgenet.org/browser/0/1/0/C0270820
